PCDHA1 (Homo sapiens): relations recorded in curated interaction databases

PCDHA1 interacts with CRK (IntAct) [PMID 17474147]; PCDHA11 (BioGRID) [PMID 33961781]; PCDHA3 (IntAct/BioGRID) [PMID 28514442, 33961781]; PCDHA4 (IntAct/BioGRID) [PMID 28514442, 33961781]; PCDHA8 (BioGRID) [PMID 33961781].